miR-326-3p/330-5p
Mus musculus, TargetScan Mouse

Method: predicted from conserved seed matches in 3' UTRs; 8mer sites are usually the strongest, then 7mer-m8 and 7mer-A1

Predicted targets whose best site is 7mer-1a (62):
- Ptbp1 (polypyrimidine tract binding protein 1)
- Kctd7 (potassium channel tetramerisation domain containing 7)
- Klhl31 (kelch-like 31)
- Dyrk2 (dual-specificity tyrosine phosphorylation regulated kinase 2)
- Zfp286 (zinc finger protein 286)
- Nras (Nras proto-oncogene, GTPase)
- Kdm5b (lysine demethylase 5B)
- Hnrnpa1 (heterogeneous nuclear ribonucleoprotein A1)
- E130308A19Rik (RIKEN cDNA E130308A19 gene)
- Mmaa (methylmalonic aciduria (cobalamin deficiency) type A)
- Dynll1 (dynein light chain LC8-type 1)
- Syt2 (synaptotagmin II)
- Tmem126a (transmembrane protein 126A)
- Commd1b
- Btrc (beta-transducin repeat containing protein)
- Tmem41b (transmembrane protein 41B)
- Ddi2 (DNA-damage inducible protein 2)
- Cnih4 (cornichon family AMPA receptor auxiliary protein 4)
- Vamp5 (vesicle-associated membrane protein 5)
- Pde1b (phosphodiesterase 1B, Ca2+-calmodulin dependent)
- Fbrs (fibrosin)
- Lst1 (leukocyte specific transcript 1)
- Aak1 (AP2 associated kinase 1)
- 4921524J17Rik (RIKEN cDNA 4921524J17 gene)
- Taf12 (TATA-box binding protein associated factor 12)
- Setd7 (SET domain containing (lysine methyltransferase) 7)
- Emc7 (ER membrane protein complex subunit 7)
- Sdc3 (syndecan 3)
- Rgma (repulsive guidance molecule family member A)
- Hycc2 (hyccin PI4KA lipid kinase complex subunit 2)
- Rdh14 (retinol dehydrogenase 14 (all-trans and 9-cis))
- Tnk2 (tyrosine kinase, non-receptor, 2)
- Dgkg (diacylglycerol kinase, gamma)
- Tor1aip1 (torsin A interacting protein 1)
- Ror1 (receptor tyrosine kinase-like orphan receptor 1)
- Hmgn2 (high mobility group nucleosomal binding domain 2)
- Stau1 (staufen double-stranded RNA binding protein 1)
- Cmtr1 (cap methyltransferase 1)
- Ajuba (ajuba LIM protein)
- Trabd2b (TraB domain containing 2B)
- Slc23a1 (solute carrier family 23 (nucleobase transporters), member 1)
- Prss23 (serine protease 23)
- Mrfap1 (Morf4 family associated protein 1)
- Phf21a (PHD finger protein 21A)
- Hdhd2 (haloacid dehalogenase-like hydrolase domain containing 2)
- Snx25 (sorting nexin 25)
- Gdap2 (ganglioside-induced differentiation-associated-protein 2)
- Snx30 (sorting nexin family member 30)
- Fgf6 (fibroblast growth factor 6)
- Elof1 (ELF1 homolog, elongation factor 1)
- Zswim5 (zinc finger SWIM-type containing 5)
- Prickle2 (prickle planar cell polarity protein 2)
- Snupn (snurportin 1)
- Tbkbp1 (TBK1 binding protein 1)
- Csnk2a1 (casein kinase 2, alpha 1 polypeptide)
- Rab21 (RAB21, member RAS oncogene family)
- Zscan29 (zinc finger SCAN domains 29)
- Klhl24 (kelch-like 24)
- Kdm5c (lysine demethylase 5C)
- Sdk2 (sidekick cell adhesion molecule 2)
- Zfp764l1 (zinc finger protein 764 like 1)
- Tle3 (transducin-like enhancer of split 3)

Predicted targets whose best site is 7mer-m8 (151):
Pcyt1a, Sncb, Gys1, Kcna2, Ehmt2, Slc39a5, Ubald1, Lrrc28, Tfcp2l1, Zfp747, Itpk1, Add2, Runx3, Lyl1, Slc27a4, Lmx1b, Nrp1, Bola2, Zdhhc9, Eng, Igsf10, Fbxl20, Cplx2, Armh4, Cnbp,
Tmem127, Inava, Faf2, Sox12, Plppr1, Ccdc92b, Whrn, Clcn6, Nfam1, Btbd3, Slc6a5, Zbtb20, Abtb2, Pak3, Gpi1, Nkx2-9, B4galt7, Esrra, Kcnk3, Lmnb2, Gabrb3, Slc6a17, Rhbdl3, Napsa, Grin2a,
Fgf9, Celf2, Cenpb, Atp8b2, Fam53c, Clcnka, Tmem54, Gpr153, Atp5f1b, Bcl11b, Derl1, Mknk1, Tubb3, Dlgap2, Arih1, Gm17641, Slc8a2, Snrpa, Scarf1, Grpel2, 2510009E07Rik, Pkia, Nckipsd, Stk25, Ebf1,
Cbx2, Tmem88, Ahcyl2, Spring1, Rarg, Wdr59, Myo1c, Bmerb1, Hrk, Cebpa, Nhlrc1, Rskr, Fzd5, Cdh3, Itsn1, Metap1, Smtnl2, Ankfy1, Ldlrap1, Ripor1, Rims4, Gins2, Nlk, Ssh1, Vti1a,
Hnf4a, Rufy3, Cops7b, Rgp1, Nectin4, Ppargc1b, Nhs, Vps11, Etv6, Kcnk10, Gdf11, Fscn3, Ggt7, Polr2f, Hnrnpa2b1, Erg28, Ppp1r9b, Trp53bp1, Stau2, Pak4, Mier3, Cep85, Npas3, Atp7b, Plxna2,
Faim2, C230062I16Rik, Cbx8, Cic, Dgki, Atxn1l, Rps6ka3, Slc13a2, Adamts6, Iqsec2, Sema3g, Suv39h1, Adm2, Slc43a2, Sh3pxd2a, 6430548M08Rik, Disp3, Tubgcp6, Agfg2, Bsdc1, Kctd17, Mstn, Dusp15, Slco3a1, Cuedc2,
Tmem266

Predicted targets whose best site is 8mer (266):
Nrgn, Ccdc88a, P4ha2, Xpnpep3, Rap2a, Mafg, Tomm34, Klf3, Smad6, Ormdl2, Tln1, Lpin2, Abcc1, Ralgapa1, Ankrd52, Hspa12b, Srpra, Dennd5b, Drd2, Gm10010, Ktn1, Cdh22, Sh3bp4, Ralgps2, Glod5,
Ptgir, Zmiz1, Hspa12a, Krt84, Wnt9b, Gabra4, Shisa4, Zfp398, Sec14l1, Olfml1, Rad54l2, Elfn2, Stk10, Spats2l, Otp, Oxsr1, Egr3, Tmem184a, Tcf4, Rpgr, Coro2b, Tnxb, Ivl, Capn12, Plec,
Iqub, Ptpn3, Onecut3, Trpm4, Pdzd2, Azin2, Ssh2, Wasf2, P2ry2, Ncor1, Ildr2, Ppt2, Vps39, F2r, Fam168a, Lrrtm1, Efna3, Pcdh1, Cacna1h, Cfap65, Clcn4, Mmp24, Mtfp1, Lgr6, Atp8a2,
Grin2b, Fbxl14, Cdan1, Itga9, Zfp609, Xkr7, Spmip6, Tchp, Elk1, Zbtb7b, Iqsec3, Lrrc20, Csrp1, Bhlhe40, Coa4, Tspan14, Dhx16, Hrh2, Ephb3, Palm, Phf24, Atp2b2, Tnc, Sstr3, Tnfrsf11a,
Gins3, Mief1, Brpf3, Pdk2, Klhl14, H6pd, Il15, Lpp, Brd4, Cdca4, Fhip1b, Rassf1, Arhgap4, Tmem125, Chrm1, Gabrb1, Tmbim1, Bcl2l1, Vkorc1, Tspan3, Fgf12, Ube2w, Siglecf, Ighmbp2, Bcl2l2,
Rhog, Gja3, Kxd1, Zbtb40, Slc25a48, Astn1, Cd47, Ppp3cb, Fndc3a, Amotl1, Fgf11, Slco2a1, Gal3st3, Gpd2, Antxr1, Rhot1, Grpel1, Cox14, Pth1r, Cacnb1, Sys1, Nkain1, Calcr, Plbd2, Greb1,
Bin2, Egr4, Fam216b, Fgd3, Mkln1, Dbx1, Klf13, Zcchc3, Nherf2, Plekha6, Syk, Slc25a27, Tns3, Bclaf1, Ankrd63, Dscam, Pcdhb22, Arfgef3, Rab14, Klhl3, Triqk, Vldlr, Gpd1, Galntl6, Phka1,
Ubxn10, Tom1, Tnfsf10, Cdh8, Dusp9, Mpp3, Tlr4, Gpr101, Erbb4, Slc7a14, Paqr9, Cd247, Ndst1, Aopep, Rnf208, Kcnk12, Il22ra1, Mapk4, St8sia2, Cacna1e, Oas1b, Trpm3, Fat3, Rnf152, Myf6,
Lrrc41, Fgf18, Thtpa, Mgat5, Vamp2, Ptpn14, Kcnip3, Ppp1r3f, Zmat3, St3gal3, Rasl10b, Rcor1, Cbfa2t3, Slc19a2, Orc4, Rab24, Zscan22, Ppp1r7, Wnt5a, Ciita, Sftpd, Cfap300, Ak1, Kcnc3, Pip4k2c,
Pla2g2f, Frmd4a, Ets1, Itga5, Usb1, Hspb7, Parva, Syne3, Ttc32, Lrrc32, Vps26c, Ngfr, Slc5a3, Ppp4r1, Hs2st1, Lypd1, Ntn1, Zzef1, Pde3a, Abi2, Strbp, Grin1, Pax8, Rad51d, Kcnf1,
Entpd5, Foxp3, Synpo, Gabbr2, Lsm10, Cmklr1, Arhgap36, Kcnip2, Tirap, Homer1, Hdhd5, Rhoj, Hpgds, Eps8l2, Larp1, Alad
